integral component of endoplasmic reticulum membrane (GO:0030176)
Saccharomyces cerevisiae, YeastEnrichr library GO Cellular Component 2018

Set type: genes annotated to a Gene Ontology cellular component

Genes (62):
SCT1, GPI19, RTN1, SPT23, SAC1, STE24, GPT2, ERD2, SLP1, ELO3, IRE1, SCS2, CUE1, YEA4, CSG2, UBX2, SSM4, SEI1, SEC12, USE1, LAS21, CAX4, YFT2, DGK1, ALG14,
ERG4, MGA2, GSF2, MMM1, PGA1, SVP26, ATF2, SEC59, HUT1, PKR1, ERV46, KEG1, KRE6, BIG1, EMP65, ELO2, PHS1, ERV2, SHR3, SED4, YPF1, SPC1, SCS3, LDB16, ERV41,
SKN1, ERF2, EMP47, GPI18, CNE1, ICE2, ELO1, RCR1, ERG24, SRP102, RCE1, OLE1
